Phenotype: Severe combined immunodeficiency
Organism: Homo sapiens
Source: Human Phenotype Ontology gene annotations
A type of primary immune deficiency that is characterized by a more severe defect in both the T- and B-lymphocyte systems.
Identifier: HP:0004430
Synonyms: Immunodeficiency, severe combined
Parent terms: is a Combined immunodeficiency

Genes with this phenotype in their diseases (23):
- ADA (adenosine deaminase): severe combined immunodeficiency, autosomal recessive, T cell-negative, B cell-negative, NK cell-negative, due to adenosine deaminase deficiency (OMIM:102700, 2/2); Omenn syndrome (ORPHA:39041, very frequent)
- AK2 (adenylate kinase 2): Reticular dysgenesis (ORPHA:33355, very frequent)
- BCL11B (BCL11 transcription factor B): immunodeficiency 49 (OMIM:617237, 1/1)
- CD3D (CD3 delta subunit of T-cell receptor complex): immunodeficiency 19 (OMIM:615617, 3/3)
- CHD7 (chromodomain helicase DNA binding protein 7): Omenn syndrome (ORPHA:39041, very frequent)
- DCLRE1C (DNA cross-link repair 1C): Omenn syndrome (ORPHA:39041, very frequent); severe combined immunodeficiency due to DCLRE1C deficiency (OMIM:602450)
- EXTL3 (exostosin like glycosyltransferase 3): Skeletal dysplasia-T-cell immunodeficiency-developmental delay syndrome (ORPHA:508533, occasional); immunoskeletal dysplasia with neurodevelopmental abnormalities (OMIM:617425, 7/12)
- IL2RG (interleukin 2 receptor subunit gamma): T-B+ severe combined immunodeficiency due to gamma chain deficiency (OMIM:300400); Omenn syndrome (ORPHA:39041, very frequent)
- IL7R (interleukin 7 receptor): Omenn syndrome (ORPHA:39041, very frequent); immunodeficiency 104 (OMIM:608971)
- JAK3 (Janus kinase 3): T-B+ severe combined immunodeficiency due to JAK3 deficiency (OMIM:600802)
- LIG4 (DNA ligase 4): LIG4 syndrome (ORPHA:99812, frequent)
- MTHFD1 (methylenetetrahydrofolate dehydrogenase, cyclohydrolase and formyltetrahydrofolate synthetase 1): combined immunodeficiency and megaloblastic anemia with or without hyperhomocysteinemia (OMIM:617780, 1/1)
- NUDCD3 (NudC domain containing 3): Omenn syndrome (ORPHA:39041, very frequent)
- PGM3 (phosphoglucomutase 3): PGM3-CDG (ORPHA:443811, occasional)
- PI4KA (phosphatidylinositol 4-kinase alpha): Combined immunodeficiency-multiple intestinal atresia (ORPHA:436252, very frequent)
- PNP (purine nucleoside phosphorylase): Purine nucleoside phosphorylase deficiency (ORPHA:760, frequent)
- POLD3 (DNA polymerase delta 3, accessory subunit): immunodeficiency 122 (OMIM:620869, 2/2)
- PRKDC (protein kinase, DNA-activated, catalytic subunit): severe combined immunodeficiency due to DNA-PKcs deficiency (OMIM:615966, 1/1)
- PSMB10 (proteasome 20S subunit beta 10): Omenn syndrome (ORPHA:39041, very frequent)
- RAG1 (recombination activating 1): Atypical/leaky severe combined immunodeficiency due to partial RAG defect (ORPHA:231154, very frequent); severe combined immunodeficiency, autosomal recessive, T cell-negative, B cell-negative, NK cell-positive (OMIM:601457); Omenn syndrome (ORPHA:39041, very frequent)
- RAG2 (recombination activating 2): severe combined immunodeficiency, autosomal recessive, T cell-negative, B cell-negative, NK cell-positive (OMIM:601457); Omenn syndrome (ORPHA:39041, very frequent)
- RMRP (RNA component of mitochondrial RNA processing endoribonuclease): Omenn syndrome (ORPHA:39041, very frequent)
- TTC7A (tetratricopeptide repeat domain 7A): gastrointestinal defects and immunodeficiency syndrome 1 (OMIM:243150, occasional); Combined immunodeficiency-multiple intestinal atresia (ORPHA:436252, very frequent)
